microRNA set: chromosome separation (GO:0051304)
Species: Homo sapiens
Database: miEAA, GO Annotations indirect mature

microRNAs (53):
hsa-let-7a-5p hsa-let-7d-5p hsa-miR-4500 hsa-miR-4650-3p hsa-miR-5583-5p hsa-miR-4324 hsa-let-7g-5p hsa-miR-6747-3p hsa-miR-338-5p hsa-miR-520d-5p hsa-miR-3689d hsa-miR-1251-3p hsa-miR-3927-3p hsa-let-7e-5p hsa-miR-5011-5p hsa-miR-4722-3p hsa-let-7c-5p hsa-miR-548az-3p hsa-miR-5002-5p hsa-miR-6515-5p hsa-miR-4279 hsa-miR-6869-5p hsa-miR-548e-3p hsa-miR-190a-3p hsa-miR-6851-5p
hsa-miR-1277-5p hsa-miR-6829-3p hsa-miR-5571-5p hsa-miR-6831-5p hsa-miR-5680 hsa-miR-222-3p hsa-let-7f-5p hsa-miR-6727-3p hsa-miR-1976 hsa-miR-1200 hsa-miR-544b hsa-miR-548ar-3p hsa-miR-524-5p hsa-let-7b-5p hsa-miR-5692a hsa-miR-3129-3p hsa-miR-548f-3p hsa-miR-196a-5p hsa-miR-320a-3p hsa-miR-4458 hsa-miR-548a-3p hsa-miR-548av-3p hsa-let-7i-5p hsa-miR-98-5p hsa-miR-660-3p
hsa-miR-892c-5p hsa-miR-6791-3p hsa-miR-4443
